Organism: Homo sapiens
Source: DisGeNET, all sources
Class: Sign or Symptom

Score 0.3 or more (101):
- ABAT (4-aminobutyrate aminotransferase)
- ACAT1 (acetyl-CoA acetyltransferase 1)
- ACHE (acetylcholinesterase (Yt blood group))
- ADCYAP1 (adenylate cyclase activating polypeptide 1)
- ADORA2A (adenosine A2a receptor)
- ADRA1B (adrenoceptor alpha 1B)
- AGT (angiotensinogen)
- ALAD (aminolevulinate dehydratase)
- ALPL (alkaline phosphatase, biomineralization associated)
- APEX1 (apurinic/apyrimidinic endodeoxyribonuclease 1)
- APOE (apolipoprotein E)
- ATP7A (ATPase copper transporting alpha)
- BCHE (butyrylcholinesterase)
- BDNF (brain derived neurotrophic factor)
- CAT (catalase)
- CCK (cholecystokinin)
- CHAT (choline O-acetyltransferase)
- CHRM1 (cholinergic receptor muscarinic 1)
- CHRNA3 (cholinergic receptor nicotinic alpha 3 subunit)
- CHRNA4 (cholinergic receptor nicotinic alpha 4 subunit)
- CHRNA5 (cholinergic receptor nicotinic alpha 5 subunit)
- CHRNA7 (cholinergic receptor nicotinic alpha 7 subunit)
- CHRNB4 (cholinergic receptor nicotinic beta 4 subunit)
- CLU (clusterin)
- ABCC2 (ATP binding cassette subfamily C member 2)
- CNR1 (cannabinoid receptor 1)
- CRH (corticotropin releasing hormone)
- CYP11A1 (cytochrome P450 family 11 subfamily A member 1)
- DRD1 (dopamine receptor D1)
- DRD2 (dopamine receptor D2)
- DRD3 (dopamine receptor D3)
- FAAH (fatty acid amide hydrolase)
- FGF2 (fibroblast growth factor 2)
- FOXG1 (forkhead box G1)
- FOS (Fos proto-oncogene, AP-1 transcription factor subunit)
- GABRA5 (gamma-aminobutyric acid type A receptor subunit alpha5)
- GAD2 (glutamate decarboxylase 2)
- GAMT (guanidinoacetate N-methyltransferase)
- GNB3 (G protein subunit beta 3)
- GRIK1 (glutamate ionotropic receptor kainate type subunit 1)
- HTR1A (5-hydroxytryptamine receptor 1A)
- HTR1B (5-hydroxytryptamine receptor 1B)
- IDH2 (isocitrate dehydrogenase (NADP(+)) 2)
- IFNB1 (interferon beta 1)
- IL1B (interleukin 1 beta)
- IL6 (interleukin 6)
- IMPA1 (inositol monophosphatase 1)
- INS (insulin)
- KCNA2 (potassium voltage-gated channel subfamily A member 2)
- KCNJ11 (potassium inwardly rectifying channel subfamily J member 11)
- KCNQ2 (potassium voltage-gated channel subfamily Q member 2)
- LEP (leptin)
- LETM1 (leucine zipper and EF-hand containing transmembrane protein 1)
- MECP2 (methyl-CpG binding protein 2)
- MT3 (metallothionein 3)
- NGF (nerve growth factor)
- NGFR (nerve growth factor receptor)
- NOS1 (nitric oxide synthase 1)
- NOS2 (nitric oxide synthase 2)
- NPY (neuropeptide Y)
- OPRK1 (opioid receptor kappa 1)
- OPRM1 (opioid receptor mu 1)
- OXT (oxytocin/neurophysin I prepropeptide)
- PAM (peptidylglycine alpha-amidating monooxygenase)
- PDYN (prodynorphin)
- POLG (DNA polymerase gamma, catalytic subunit)
- POMC (proopiomelanocortin)
- PRKCD (protein kinase C delta)
- PTGS2 (prostaglandin-endoperoxide synthase 2)
- PVALB (parvalbumin)
- REST (RE1 silencing transcription factor)
- SLC1A1 (solute carrier family 1 member 1)
- SLC2A1 (solute carrier family 2 member 1)
- SLC6A1 (solute carrier family 6 member 1)
- SLC6A2 (solute carrier family 6 member 2)
- SLC8A1 (solute carrier family 8 member A1)
- SLC8A3 (solute carrier family 8 member A3)
- SOD2 (superoxide dismutase 2)
- SST (somatostatin)
- SSTR2 (somatostatin receptor 2)
- CDKL5 (cyclin dependent kinase like 5)
- SYN2 (synapsin II)
- TBCD (tubulin folding cofactor D)
- TCF4 (transcription factor 4)
- TRH (thyrotropin releasing hormone)
- TSC1 (TSC complex subunit 1)
- TSC2 (TSC complex subunit 2)
- SLC30A1 (solute carrier family 30 member 1)
- MPDZ (multiple PDZ domain crumbs cell polarity complex component)
- NRP2 (neuropilin 2)
- SIGMAR1 (sigma receptor chaperone 1)
- PNKP (polynucleotide kinase 3'-phosphatase)
- GHRL (ghrelin and obestatin prepropeptide)
- RBFOX1 (RNA binding fox-1 homolog 1)
- CNNM2 (cyclin and CBS domain divalent metal cation transport mediator 2)
- PLPPR1 (phospholipid phosphatase related 1)
- SLC17A7 (solute carrier family 17 member 7)
- SLC12A5 (solute carrier family 12 member 5)
- MIB1 (MIB E3 ubiquitin protein ligase 1)
- PIGM (phosphatidylinositol glycan anchor biosynthesis class M)
- HCN1 (hyperpolarization activated cyclic nucleotide gated potassium channel 1)

Score 0.1 to 0.3 (1):
ABCB1

Disease: Non-epileptic convulsion
UMLS: C0751056
